Set: FOXO-mediated Transcription Of Oxidative Stress, Metabolic And Neuronal Genes R-HSA-9615017
Species: Homo sapiens
Database: Enrichr library Reactome 2022
Set type: genes taking part in a curated pathway
Resource: https://reactome.org/download-data

Genes (29):
- IGFBP1 (insulin like growth factor binding protein 1)
- PLXNA4 (plexin A4)
- INS (insulin)
- AGRP (agouti related neuropeptide)
- SREBF1 (sterol regulatory element binding transcription factor 1)
- G6PC1 (glucose-6-phosphatase catalytic subunit 1)
- SIN3A (SIN3 transcription regulator family member A)
- PPARGC1A (PPARG coactivator 1 alpha)
- ABCA6 (ATP binding cassette subfamily A member 6)
- TRIM63 (tripartite motif containing 63)
- FOXO6 (forkhead box O6)
- NPY (neuropeptide Y)
- SIRT3 (sirtuin 3)
- SMAD3 (SMAD family member 3)
- HDAC1 (histone deacetylase 1)
- FOXO1 (forkhead box O1)
- SMAD4 (SMAD family member 4)
- FOXO4 (forkhead box O4)
- POMC (proopiomelanocortin)
- GLYAT (glycine-N-acyltransferase)
- ATXN3 (ataxin 3)
- MAP4K2 (mitogen-activated protein kinase kinase kinase kinase 2)
- RETN (resistin)
- FOXO3 (forkhead box O3)
- SMAD2 (SMAD family member 2)
- FBXO32 (F-box protein 32)
- NR3C1 (nuclear receptor subfamily 3 group C member 1)
- HDAC2 (histone deacetylase 2)
- PCK1 (phosphoenolpyruvate carboxykinase 1)
